Organism: Homo sapiens
Source: Harmonizome dataset Achilles Cell Line Gene Essentiality Profiles
Set type: cell line
Association: gene-cell line associations by sensitivity of cell line to gene knockdown
Measurement: relative cell proliferation

Increased fitness (225):
IGBP1P1, STS, GSR, SIRPA, CAMKV, EPAS1, BCCIP, RPS4X, ELF1, CXCR6, ACHE, TRIM7, PPRC1, PRCP, RHCE, RNASE4, IGBP1, GPR19, SRCAP, PARP16, ABCC8, LEPROT, CDAN1, ADRB3, ACTL8,
DMBX1, ATXN3, ATF7, H4C16, GPR32, EPB41L1, DPP6, FPGS, H1-10, EBF2, B3GNT5, CIAO1, TMOD1, USP13, PRSS2, IL20, ADAM21, TEC, OLFM1, RHOQ, S100A6, ADAM17, MS4A4A, ELMO2, RGS16,
TMEM33, SEC24C, ZNF282, LPAR1, HMSD, BRD4, GABRQ, FAT4, SNAPC1, ZFP36L2, KRT1, TFAP2C, CHD1, RYBP, CLEC7A, DCX, HNRNPH1, DDB2, TRPM4, NUMB, CASK, ZNF358, ABCA5, IL7R, SYNJ2,
ABCB11, TGIF1, NT5C2, TESK2, ART5, PCDHB5, STX6, NAA25, ATP6V1D, KRT5, ATP1B1, ABHD16A, ZNF107, OR2T4, USP37, MAPK9, HAS1, PPM1A, NQO1, ADAMTS1, TARDBP, OR12D3, ZNF124, MAP3K13, SYNCRIP,
STAT5A, NUP58, KAT14, FURIN, UGT1A3, LRP4, PARP6, U2SURP, F11R, ZNF79, NAALAD2, PPP6C, APAF1, HS3ST3B1, ACYP1, CHRNA3, GRIN2B, STK38L, NDST3, IDH3G, ALAS1, GOPC, HSD11B1L, ACRBP, PCSK9,
CASP2, UCK2, CHGA, KCNJ9, MCHR1, SMPD3, GFUS, MTHFD1, PABPC1, PRB4, DGKB, PGLS, TRPM5, FCGR2C, PTPRN2, FKBP9, INPP5A, TIGD6, GDF10, CYBA, DBH, RAB5B, POP7, CCKBR, WIF1,
COX7A1, PTCH1, CAPN2, KRTAP10-5, PHACTR4, CYP4F22, HMOX2, FGF12, SMARCA4, PGAP1, ZNF468, URI1, SMARCC1, HNRNPH3, INKA2, HSPA2, PDCD1LG2, AMD1, PCYOX1, CYP26B1, SLC31A1, RAB31, NAPG, EIF2D, CTAGE1,
KCNK10, CBFB, TNS3, PDS5B, RTF1, SLAMF1, PDP1, PLA2G7, CLXN, TOX2, FUT8, DTX3L, CRMP1, SLC39A10, ITGB3BP, CD4, IDH1, BAZ1A, LEO1, MEST, SEC24B, RPS29, RAX, SULT2A1, LOC100653162,
GPN3, TPR, DCHS2, PMS2, OR7C2, DICER1, PRICKLE1, ELAVL1, PGM3, OR2T5, ZMIZ1, OR7E5P, BAG4, GRK5, PLPP4, PTPN6, TNFRSF8, NECTIN4, NFAT5, OR51T1, TLX1, H3C8, ZNF417, POLR2H, ATP1A1

Decreased fitness (222):
IFNA17, HMGCS1, POU2AF1, MCTP1, SSBP4, GGTLC1, GPR35, RECQL4, LTB4R, HTR1D, OR8A1, CLASP1, LEFTY1, TBC1D8B, ABCC3, HOXA6, IFNA7, COPS5, CAMK1G, WNT10B, GJB1, NGB, SCARF1, JUP, WNT2B,
UBE2H, KRTAP23-1, MRPS16, ZNF529, OGFOD2, USP21, RALBP1, CBLL1, NMNAT3, ZNF766, MPPED1, S1PR3, GAMT, ZSCAN10, CYP11A1, ZNF619, GGT3P, ENC1, TCF20, STX12, ZNF12, CALU, DRC8, ZNF579, IRF8,
ERBIN, TGFB1, GH2, CDC37, CCR10, LUZP4, GGT1, H3-4, TRIM54, SIRT7, AP3D1, HIBCH, SF3A3, CD72, TUBB2A, MATN3, IFNA1, IFNK, SCO2, PPFIA3, IFNA10, SLC16A6, GJC1, SLC10A5, APEX1,
IARS2, TGM5, S100A4, HMMR, IFNA4, SLC19A3, ZNF211, EIF2B4, THOC6, MTMR12, PFDN1, TCF7, DHX36, LGSN, NQO2, FDX1, LYRM7, ADRM1, HAND2, LCK, ITGAM, PYROXD1, CST11, PNPLA5, SYT13,
SAR1B, TUBB4B, CHST10, ZNF148, REEP6, FARS2, S1PR2, KRTAP5-2, CDH3, ATOH7, MBD1, PRG2, AGBL2, PAFAH1B1, PTAFR, NUCB1, LTBP4, RRM2, GRB2, FRAS1, GTF2IRD1, SDK1, DLX1, NDN, UBE2E3,
RIN2, PEX3, HNRNPA2B1, ZFP64, ZNF213, GOLGA4, JMJD6, DLG5, TUBB4A, WNT5A, SNRNP27, PIGR, SASH3, MT1F, TAS2R38, AGAP3, ZFAND3, RNF113A, IFNA13, RNF217, LSM2, ADARB2, NDUFA10, HOXC8, ARHGEF15,
B4GALT7, INTS3, PTGIR, SLC35D4, ZNF729, SBNO1, MT3, DEFA3, PKN3, TSPOAP1, NID1, KIR2DL2, SFXN2, PPP1R14C, B3GAT2, GRB10, MYLK3, SLC6A7, SCGB1A1, TRIM33, GCM1, KRT19, TRIM23, PAQR3, GPR107,
TSTD2, TRIM24, RET, SNRPC, OR5M1, SPRY4, UGT1A1, TAP2, LIMK2, PLSCR2, PLEKHG1, CASP5, CHAF1A, RHPN1, RBP5, IQGAP1, LPAR4, DPP9, ACTR3B, APC, ANKRD17, USP34, FOXA3, ARHGAP15, BACH1,
GPR141, TMEM9, ZNF248, WWTR1, RAB36, HRAS, RBM15, DDX60, RPH3A, RARRES1, COX4I1, KCNJ15, RTP1, SALL1, NR4A3, GAK, MIB1, HNRNPR, ICAM4, GUSBP1, TIRAP, NCS1

Set: NCIN87
